# NONMMUG040822

Organism: Mus musculus
Source: miEAA, NPInter mature

microRNAs (9):
mmu-miR-342-3p, mmu-miR-377-3p, mmu-miR-30d-5p, mmu-miR-329-3p, mmu-miR-30a-5p, mmu-miR-543-3p, mmu-miR-30e-5p, mmu-miR-362-5p, mmu-miR-149-5p
